FLUOCINOLONE ACETONIDE
Homo sapiens, DSigDB

Evidence: approved drug, PubChem bioassay activity

Targets (5):
- AR (androgen receptor): Potency 0.0053 uM; Potency 21.8724 uM; Ratio Potency (uM) 22.7281 uM
- CFTR (CF transmembrane conductance regulator)
- IL1B (interleukin 1 beta)
- NR3C1 (nuclear receptor subfamily 3 group C member 1): Ratio Potency (uM) 0.00110904 uM; Potency 0.0012 uM; IC50 0.00313 uM; Potency 0.0038 uM
- TLR3 (toll like receptor 3)
